# SWC7

Organism: Saccharomyces cerevisiae
Source: YeastEnrichr library GO Biological Process 2018
Set type: genes annotated to a Gene Ontology biological process

Genes (13):
NHP10, SWC3, VPS72, YAF9, ITC1, SWC5, VPS71, CYC8, PHO2, PHO4, DPB4, SWC4, CBF1
